Organism: Caenorhabditis elegans
Source: WormEnrichr library Coexpression Predicted GO Biological Process 2018
Set type: genes predicted for the term from their co-expression with genes already linked to it

Genes (28):
pcn-1 jmjd-2 pig-1 wdr-5.1 sur-2 tba-1 lin-53 hcp-6 cfp-1 ham-3 mcm-7 zen-4 smk-1 asd-1 efl-1 tam-1 taf-12 alg-2 swan-1 sdc-1 mrg-1 cdl-1 hel-1 coh-1 pbrm-1
ani-1 lin-65 swsn-2.2

Gene set: transcription, DNA-templated (GO:0006351)
